GO term: long-chain fatty acid-CoA ligase activity
Species: Sus scrofa
Database: Gene Ontology annotations
Description: Catalysis of the reaction: a long-chain fatty acid + ATP + CoA = a long-chain fatty acyl-CoA + AMP + diphosphate. A long-chain fatty acid has an aliphatic tail containing 13 to 22 carbons.
Identifier: GO:0004467
Synonyms: long-chain acyl-CoA synthetase activity; long-chain-fatty-acid-CoA ligase activity; long-chain-fatty-acyl-CoA synthetase activity
Parent terms: is a fatty acid-CoA ligase activity
Child terms with annotated genes: arachidonate-CoA ligase activity (6); palmitoyl-CoA ligase activity (1); oleoyl-CoA ligase activity (2)
Aspect: molecular function
Evidence codes: IBA biological aspect of ancestor; IEA electronic annotation

Genes annotated directly (1):
- SLC27A5 (solute carrier family 27 member 5): enables, IBA

Genes annotated directly: enables, IEA (8):
- ACSL1 (acyl-CoA synthetase long chain family member 1)
- SLC27A2 (solute carrier family 27 member 2)
- ACSL5 (acyl-CoA synthetase long chain family member 5)
- ACSL4 (acyl-CoA synthetase long chain family member 4)
- ACSL6 (acyl-CoA synthetase long chain family member 6)
- SLC27A4 (solute carrier family 27 member 4)
- SLC27A1 (solute carrier family 27 member 1)
- ACSL3 (acyl-CoA synthetase long chain family member 3)

Genes annotated directly: enables, IEA; IBA (4):
- SLC27A6 (solute carrier family 27 member 6)
- ACSBG1 (acyl-CoA synthetase bubblegum family member 1)
- ACSBG2 (acyl-CoA synthetase bubblegum family member 2)
- SLC27A3 (solute carrier family 27 member 3)
